chloride ion homeostasis (GO:0055064)
Caenorhabditis elegans, WormEnrichr library Coexpression Predicted GO Biological Process 2018

Set type: genes predicted for the term from their co-expression with genes already linked to it

Genes (178):
aat-5, abt-2, abts-3, AC3.5, ace-2, acy-3, adt-2, aex-3, aldo-1, alp-1, atgp-1, avr-15, bar-1, bas-1, bli-3, C04E12.4, C14H10.3, C18B2.5, camt-1, catp-7, cca-1, cccp-1, ceh-18, ckr-2, cpna-1,
cpna-5, cpz-2, csq-1, ctsa-2, deb-1, dgk-1, dhcr-24, dlk-1, dop-5, dyn-1, eat-6, eef-1A.2, egl-10, egl-15, egl-19, egl-44, egl-8, emb-9, eps-8, exc-5, exc-7, F21D12.3, F54D1.6, fbl-1, fozi-1,
frm-3, fshr-1, fut-8, gap-1, gas-1, gbb-1, gbb-2, gcy-12, gcy-28, gon-1, gon-2, got-1.2, gpcp-1, gtl-1, haf-4, haf-9, hda-4, hif-1, him-4, ida-1, inx-16, itr-1, jph-1, K02F3.2, kcc-2,
kin-1, kin-2, kin-29, kin-36, klf-1, let-805, lev-11, lfe-2, lgc-39, lgc-50, lin-14, lin-18, lin-2, madf-9, mans-2, mbl-1, mca-2, mca-3, mec-1, mgl-2, mlc-1, mlk-1, mrp-1, myo-1, ncr-1,
nep-2, nhl-1, nhx-4, nhx-8, nkb-1, nkb-3, nlg-1, nlp-14, npr-28, olrn-1, par-1, pat-12, pat-2, pcp-1, pcp-3, pde-1, pde-4, pde-6, pdfr-1, pept-3, pgp-10, pgp-3, plc-1, pod-2, prdh-1,
ptl-1, qui-1, R07E3.1, rbc-1, rbf-1, rig-6, saeg-1, slo-1, slo-2, sma-10, smp-2, snf-3, soc-2, strt-10, tat-2, tax-6, tmc-1, tom-1, tpa-1, trak-1, trk-1, tub-2, twk-8, unc-10, unc-103,
unc-104, unc-13, unc-14, unc-18, unc-2, unc-22, unc-36, unc-43, unc-49, unc-52, unc-53, unc-64, unc-68, unc-7, unc-79, unc-80, unc-82, unc-9, vab-19, vha-16, vha-20, vha-5, vha-6, Y47G6A.5, Y70G10A.3,
Y92H12A.2, ZC190.4, zfh-2
